Organism: Rattus norvegicus
Source: Gene Ontology annotations
Aspect: biological process
Evidence codes: IBA biological aspect of ancestor; IEA electronic annotation; ISO sequence orthology

Genes annotated directly (5):
- Fzd4 (frizzled class receptor 4): involved in, IEA; ISO
- Tspan12 (tetraspanin 12): acts upstream of or within, ISO
- Lrp5 (LDL receptor related protein 5): involved in, IEA; ISO
- Lrp6 (LDL receptor related protein 6): involved in, ISO
- Ndp (norrin cystine knot growth factor NDP): involved in, IBA; IEA; ISO

GO term: Norrin signaling pathway
The series of molecular signals initiated by binding of the cysteine knot protein Norrin to a Frizzled 4 (Fzd4) family receptor on the surface of the target cell and ending with a change in cell state.
Identifier: GO:0110135
Parent terms: is a cell surface receptor signaling pathway
